Organism: Homo sapiens
Source: Harmonizome dataset MotifMap Predicted Transcription Factor Targets
Set type: transcription factor
Association: target gene-transcription factor associations predicted using known transcription factor binding site motifs
Measurement: association by computational motif search

Genes (1):
FOXP2

Set: Freac-4
forkhead box D1. This gene belongs to the forkhead family of transcription factors which are characterized by a distinct forkhead domain. Studies of the orthologous mouse protein indicate that it functions in kidney development by promoting nephron progenitor differentiation, and it also functions in the development of the retina and optic chiasm. It may also regulate inflammatory reactions and prevent autoimmunity. [provided by RefSeq, Apr 2014] (NCBI Entrez Gene Database, 2297)
